PIM2 (Pim-2 proto-oncogene, serine/threonine kinase)
Homo sapiens, KEA3, The Kinase Library library

Content: substrates predicted from peptide-array kinase motifs

Predicted substrates (805):
ABCB1, ABI1, ABLIM1, ABLIM3, ACIN1, ACSS2, ADCYAP1R1, ADRA1B, ADRB1, AEBP2, AFF2, AGAP3, AGPS, AHNAK, AHNAK2, AKAP12, AKAP17A, AKAP5, AKAP9, ALOX5, ALPK3, AMPH, ANKRD33B, ANKS1A, APC,
APTX, AR, ARHGAP11A, ARHGAP20, ARHGAP21, ARHGAP22, ARHGAP25, ARHGAP39, ARHGAP9, ARHGEF12, ARHGEF18, ARHGEF5, ARID4A, ARID4B, ASH1L, ATAD2, ATF1, ATL2, ATOSB, ATP10D, ATP1A1, ATR, ATRX, ATXN1, ATXN7,
ATXN7L2, BAD, BAHD1, BAIAP2L2, BCOR, BEGAIN, BICDL2, BIVM, BLVRA, BMAL1, BOD1L1, BOP1, BRAF, BRCA1, BRD1, BRD2, BRWD3, BSN, BTK, BUD13, CAAP1, CABLES1, CABLES2, CAMK2A, CAMK2B,
CAMSAP2, CARD11, CARHSP1, CARMIL1, CARMIL2, CASKIN1, CASKIN2, CASP3, CASP6, CASP9, CASTOR1, CBARP, CBX4, CBX8, CCDC120, CCDC61, CCDC86, CCS, CD244, CD74, CDC25A, CDC25B, CDC25C, CDC42BPA, CDC42BPG,
CDCA2, CDCA7, CDK11A, CDK11B, CDK12, CDK13, CDK14, CDK17, CDKN1A, CDKN1C, CDR2L, CENPA, CEP128, CEP135, CGNL1, CHD1, CHD2, CHD8, CHERP, CHKB, CHMP7, CIC, CLASP1, CLCN2, CLIC6,
CLK2, CLK3, CLK4, CNOT12, CPAP, CPT1C, CRACD, CRACR2B, CRCP, CREB1, CREBBP, CREBZF, CRTC1, CRTC2, CRYBG1, CRYBG3, CTDP1, CTDSPL2, CTR9, CUX1, CWC22, CYTH2, DAAM2, DAGLA, DAPK3,
DCAF10, DCUN1D4, DDRGK1, DDX3X, DDX54, DEF6, DENND4A, DEPDC5, DGAT1, DGKZ, DISP2, DLC1, DLG5, DMAP1, DMXL1, DNAJB14, DNAJC7, DONSON, DOT1L, DPP8, DR1, DRD2, DRD4, DSG3, DSP,
DUOX1, DVL3, E4F1, EBAG9, EDC3, EEPD1, EFNB2, EHBP1L1, EHMT2, EI24, EIF4B, ELF3, EMD, EMSY, EOMES, EP300, EP400, EPB41L4A, EPRS1, EPS8, EPS8L1, ERBB2, ERMP1, ERRFI1, ESR1,
ESR2, ETHE1, EXD2, EXOC3L2, EXPH5, EYA1, EZH2, FAF1, FAM47A, FAM53B, FBXO41, FBXW7, FCHO1, FGD5, FGG, FHIP1B, FHOD1, FHOD3, FIP1L1, FKBP15, FLII, FLNA, FOXG1, FOXP1, FOXP4,
FRMD4B, FRS2, FTSJ3, FUS, FXYD1, GAB2, GARRE1, GAS2L1, GAS7, GATA1, GATA2, GATA3, GATA4, GATA6, GEM, GFAP, GIGYF2, GLI2, GLI3, GOLGA3, GON4L, GPATCH2, GPATCH8, GPBP1, GPBP1L1,
GPR15, GPR174, GPRIN1, GRAMD1B, GRIN1, GRK7, GRWD1, GTF2F1, GTF3C1, GTSE1, H1-3, H1-4, H1-5, H2BC3, HASPIN, HBP1, HCN4, HDGFL2, HEATR3, HERC2, HEXD, HEXIM1, HLA-A, HLCS, HMGXB4,
HNRNPA1, HNRNPU, HSH2D, HTATSF1, HTRA2, HUWE1, IER2, IFI16, IKZF1, IKZF3, IL1A, IL2RA, ILDR1, ILF3, INAVA, INCENP, INF2, ING5, INTS1, INTS3, IP6K1, IRAG2, IRF2BP1, IRF2BP2, IRF2BPL,
IRS1, IRS2, ITGB1BP1, ITPKB, IWS1, JADE2, JADE3, JMJD6, KANK1, KANSL1L, KAT6A, KATNIP, KCNH2, KCNJ16, KCNK5, KCNK9, KCNMB4, KCNN2, KDM1A, KDM3B, KHDRBS1, KIAA0930, KIAA1671, KIF14, KIF1C,
KIF23, KIF27, KIF3A, KIF7, KLF2, KLF4, KMT2A, KMT2B, KMT2D, KMT2E, KNOP1, KPNA2, KSR2, LAG3, LARP1, LARP1B, LARP4B, LBR, LDB1, LEMD2, LIMCH1, LIMK2, LIN9, LLGL2, LRCH3,
LRFN1, LRPAP1, LRRFIP1, LYAR, LYL1, LYSMD4, MADD, MAGEA1, MAP3K11, MAP3K3, MAPKAP1, MAPT, MARK1, MARK4, MAST2, MATR3, MCOLN1, MCOLN2, MCTP2, MDC1, MDM2, MEPCE, METAP2, MEX3D, MICAL3,
MICALL1, MIDEAS, MIER1, MKI67, MLLT3, MLLT6, MLPH, MLXIPL, MMP14, MN1, MORC3, MPHOSPH8, MPIG6B, MPO, MSANTD4, MSL2, MSX2, MTF1, MTUS1, MVB12B, MVD, MVP, MYBBP1A, MYCBP2, MYH15,
MYO18A, MYO1E, MYO1F, MYO3A, MYO9B, NCAPD3, NCBP1, NCK2, NCOR2, NDRG1, NELFA, NEO1, NET1, NF1, NFATC3, NFATC4, NFIC, NFKB2, NFRKB, NGEF, NHLRC2, NHSL3, NKAP, NLGN2, NLGN4X,
NOLC1, NOP2, NOP56, NOS3, NR4A1, NR4A2, NR4A3, NSD2, NSMCE4A, NUCKS1, NUFIP2, OBSCN, OPRM1, ORAI1, OSBPL5, P2RY2, P3H3, P4HA1, PABIR2, PAG1, PAK3, PAN3, PANK2, PAPOLG, PARD3,
PARP10, PBRM1, PCBP1, PCF11, PCIF1, PCM1, PDCD4, PDE3A, PDE3B, PDE8A, PDE8B, PDGFRB, PDLIM4, PEAK1, PELI1, PEX1, PFKFB2, PHACTR2, PHACTR4, PHC2, PHC3, PHETA1, PHF2, PHF20, PHF3,
PHKA1, PHKA2, PHLDB2, PHRF1, PIANP, PIGB, PIK3C2B, PIN1, PIP5K1C, PITPNC1, PKD2, PLCB3, PLCL2, PLD1, PLEC, PLEKHA6, PLEKHG2, PLEKHO1, PLIN5, PLPP7, PLXDC2, PLXNB1, PNN, POF1B, POLR1F,
POLR3C, POM121, POM121C, POU5F1, PPARGC1A, PPDPF, PPFIBP1, PPIG, PPIP5K2, PPM1H, PPP1R12A, PPP1R12C, PPP1R18, PPP1R1A, PPP1R1B, PPP1R1C, PPP1R8, PPP2R5D, PREP, PREX1, PRICKLE3, PRKAG2, PRKD1, PRKD2, PRKD3,
PRM2, PRPF38B, PRPF40A, PRR36, PRRC2B, PRRC2C, PRRT3, PRUNE2, PTK2, PTPN12, PTPRF, PUM1, PWWP2B, PYGO2, RAB25, RACGAP1, RALA, RALGAPA1, RAP1B, RAP1GAP, RAPGEF1, RAPGEF2, RAPGEF6, RARA, RARG,
RASAL2, RASAL3, RASGRF2, RASGRP3, RASIP1, RBAK, RBBP6, RBM12, RBM12B, RBM15, RBM15B, RBM17, RBM27, RBM34, RBM39, RBM5, RBM6, RBM8A, RECQL4, RELA, REM2, REPIN1, REPS1, RFX5, RFX7,
RGS18, RGS3, RHBDF2, RICTOR, RIF1, RIMS1, RIPK1, RLIM, RND3, RNF111, RNF168, RNF19A, RNF217, RNFT2, RNPS1, RPL13, RPRD2, RPS6, RPS6KA4, RPTOR, RRAD, RREB1, RTN4, RUVBL2, RYR2,
S1PR1, SALL3, SAP30, SAP30L, SARM1, SASH1, SBSPON, SCAF1, SCAF11, SCAP, SCNN1A, SECISBP2L, SEMA6B, SENP2, SENP3, SEPTIN1, SETD1A, SETD2, SF1, SFPQ, SGO2, SH2B2, SH2D3A, SHE, SHROOM3,
SHTN1, SIK2, SIPA1L1, SKI, SKP2, SLC18B1, SLC35E1, SLC4A1, SLC4A4, SLC66A2, SLC6A15, SLC8B1, SLC9A1, SLX4, SLX9, SMARCAD1, SMARCC1, SMARCC2, SMCHD1, SNIP1, SON, SORBS2, SOX4, SOX9, SP1,
SP100, SP3, SPEG, SPICE1, SRF, SRGAP3, SRMS, SRRM1, SRRM2, SRSF1, SRSF10, SRSF12, SRSF2, SRSF3, SRSF4, SRSF6, SRSF9, SSTR5, STARD13, STARD8, STIM2, STK11, STK11IP, STK24, STX5,
STXBP5, SUFU, SUN1, SUN2, SUPT16H, SUPT6H, SYMPK, SYTL1, SYTL5, TACSTD2, TAOK1, TATDN2, TBC1D1, TBC1D2, TBC1D2B, TBC1D30, TBC1D4, TBX21, TCF20, TCOF1, TENT2, TEP1, TERT, THEMIS2, THOC2,
THOC5, THRAP3, TICRR, TJP3, TMEM169, TMEM209, TMEM94, TNFRSF1A, TNNI3, TNRC18, TOP2A, TOP2B, TOR4A, TP53BP1, TP53RK, TPGS1, TRA2A, TRA2B, TRIM17, TRIM2, TRIM3, TRIM33, TRPC1, TRPS1, TRPV6,
TSC2, TSPYL2, TTC39B, TTF1, TTN, TWIST1, UBA1, UBAC1, UBE2O, UBR4, UBR5, UCKL1, UHRF1, URB1, URI1, USP34, USP35, USP42, UTP23, UVRAG, UVSSA, VASP, VCP, VPS13C, VTN,
WBP1, WDR4, WDR43, WDR44, WDR81, WIPF2, WNK1, WNK4, WRNIP1, WWC3, XIAP, YTHDC1, ZBTB48, ZC3H11A, ZC3H11B, ZC3H13, ZC3H18, ZC3H3, ZC3HAV1, ZCCHC17, ZFC3H1, ZFP62, ZFP91, ZFR, ZFYVE19,
ZFYVE26, ZFYVE28, ZKSCAN3, ZNF106, ZNF143, ZNF148, ZNF212, ZNF219, ZNF225, ZNF250, ZNF264, ZNF281, ZNF296, ZNF316, ZNF318, ZNF322, ZNF444, ZNF507, ZNF512B, ZNF518A, ZNF574, ZNF587, ZNF609, ZNF687, ZNF691,
ZNF740, ZNF787, ZNF805, ZNF852, ZNRF2
